# dense core granule docking (GO:0061790)

Organism: Mus musculus
Source: miEAA, GO Annotations indirect mature

microRNAs (5):
- mmu-miR-466d-5p
- mmu-miR-466i-5p
- mmu-miR-466k
- mmu-miR-466l-5p
- mmu-miR-466n-5p
